Leukemia myeloid acute
Homo sapiens, miEAA, MNDR precursor

microRNAs (103):
hsa-mir-424, hsa-mir-223, hsa-mir-511, hsa-mir-1287, hsa-mir-199b, hsa-mir-3151, hsa-mir-1236, hsa-mir-16-1, hsa-mir-19a, hsa-mir-181b-1, hsa-mir-150, hsa-mir-663a, hsa-mir-29a, hsa-mir-196a-1, hsa-mir-24-1, hsa-mir-342, hsa-mir-193a, hsa-let-7c, hsa-let-7a-1, hsa-let-7a-3, hsa-mir-1-1, hsa-mir-125a, hsa-mir-409, hsa-mir-19b-1, hsa-mir-375,
hsa-mir-34b, hsa-mir-17, hsa-mir-323a, hsa-mir-589, hsa-mir-27b, hsa-mir-662, hsa-mir-219a-1, hsa-mir-26a-2, hsa-mir-181d, hsa-mir-627, hsa-mir-641, hsa-mir-145, hsa-mir-196a-2, hsa-mir-196b, hsa-mir-635, hsa-let-7g, hsa-let-7f-1, hsa-mir-21, hsa-mir-181a-2, hsa-mir-1180, hsa-mir-193b, hsa-mir-124-1, hsa-mir-644a, hsa-mir-98, hsa-mir-611,
hsa-let-7d, hsa-mir-34a, hsa-mir-125b-1, hsa-mir-224, hsa-mir-590, hsa-mir-299, hsa-mir-203a, hsa-mir-100, hsa-mir-146a, hsa-mir-382, hsa-mir-370, hsa-mir-935, hsa-mir-19b-2, hsa-mir-29b-2, hsa-let-7a-2, hsa-mir-126, hsa-mir-337, hsa-let-7e, hsa-mir-142, hsa-let-7b, hsa-mir-30c-1, hsa-mir-654, hsa-let-7f-2, hsa-mir-143, hsa-mir-30a,
hsa-mir-582, hsa-mir-127, hsa-mir-619, hsa-mir-222, hsa-mir-25, hsa-mir-15b, hsa-mir-27a, hsa-mir-181b-2, hsa-mir-545, hsa-mir-155, hsa-mir-769, hsa-mir-26a-1, hsa-mir-1247, hsa-mir-9-1, hsa-mir-92a-1, hsa-mir-15a, hsa-let-7i, hsa-mir-628, hsa-mir-221, hsa-mir-154, hsa-mir-20a, hsa-mir-195, hsa-mir-181c, hsa-mir-29b-1, hsa-mir-10a,
hsa-mir-30c-2, hsa-mir-18a, hsa-mir-92a-2
